Fundulus heteroclitus: curated Gene Ontology annotations
Source: UniProt-GOA
Evidence codes: EXP inferred from experiment; ISS sequence or structural similarity

G protein-coupled receptor signaling pathway (biological process, GO:0007186)
- cga (Glycoprotein hormones alpha chain): involved in, ISS

positive regulation of steroid biosynthetic process (biological process, GO:0010893)
- cga: involved in, ISS

regulation of signaling receptor activity (biological process, GO:0010469)
- cga: involved in, ISS

thyroid hormone metabolic process (biological process, GO:0042403)
- dio2 (Type II iodothyronine deiodinase): involved in, ISS

apical plasma membrane (cellular component, GO:0016324)
- Q90ZF4 (H(+)-transporting two-sector ATPase): located in, ISS

endoplasmic reticulum membrane (cellular component, GO:0005789)
- dio2: located in, ISS

extracellular region (cellular component, GO:0005576)
- cga: located in, ISS

follicle-stimulating hormone complex (cellular component, GO:0016914)
- cga: part of, ISS

membrane (cellular component, GO:0016020)
- ATP1A1 (Sodium/potassium-transporting ATPase subunit alpha): located in, ISS

L-lactate dehydrogenase (NAD+) activity (molecular function, GO:0004459)
- ldhb (L-lactate dehydrogenase B chain): enables, ISS
- ldha (L-lactate dehydrogenase A chain): enables, ISS

follicle-stimulating hormone activity (molecular function, GO:0016913)
- cga: enables, ISS

thyroxine 5'-deiodinase activity (molecular function, GO:0004800)
- dio2: enables, EXP PMID:9002998; enables, ISS
